hypermanganesemia with dystonia 1
Rattus norvegicus, Alliance of Genome Resources disease annotations

A hypermanganesemia with dystonia that is characterized by increased serum manganese, motor neurodegeneration with extrapyramidal features, polycythemia, and hepatic dysfunction and has material basis in homozygous mutation in the SLC30A10 gene on chromosome 1q41.

Identifier: DOID:0080536
Synonyms: dystonia-parkinsonism, hypermanganesemia, polycythemia, and chronic liver disease; Hepatic Cirrhosis, Dystonia, Polycythaemia, and Hypermanganesaemia; Hepatic Cirrhosis, Dystonia, Polycythemia, and Hypermanganesemia; HMDPC; HMNDYT1; Hypermanganesemia with Dystonia, Polycythemia and Cirrhosis
Parent terms: is a hypermanganesemia with dystonia; is a liver cirrhosis; is a polycythemia
Evidence codes: IEA electronic annotation

Associated genes (1):
- Slc30a10 (solute carrier family 30, member 10): implicated via orthology, IEA based on SLC30A10 (Hsa)
